Organism: Homo sapiens
Source: KEA3, STRING library
Content: functional partners from STRING

Associated proteins (601):
RGS6, MYL6, CABP1, FOLR2, MGAT4C, CYP3A5, ALOX15, CAPRIN1, AIF1L, NXF2, EFCAB7, CHP2, AVPR1B, TP53, CHRM5, BRS3, SPRY1, LPAR1, IKBKE, OPRL1, MDM2, FOXN3, PROKR2, NFKBIA, GPR45,
LASP1, GPR12, CCR5, GPR101, GPR161, GRK3, CLXN, RXFP4, HAUS3, LRRC55, RGS20, TARS2, CXCR5, MAS1, TAAR6, CORIN, SMO, NMBR, PGAM2, GPR63, AKT2, HPCAL1, CIB4, HCAR2, CCR8,
PDE6A, ZNF80, GRM5, DACT3, NRL, ARV1, MYL12A, GNAT2, CCR7, DRD1, HCAR3, AGTRAP, RDX, MPDZ, OPN5, PBK, UMOD, RENBP, SLC12A1, FPR1, HTR1F, OPN1SW, LRRK2, HASPIN, ADRB3,
MYL11, MYL4, SRC, HTR6, SLC26A9, IHH, CACUL1, ANKRD26, CNR2, SSTR1, MYL3, HTR1A, ACE, EVC, UNC80, PGAM1, ITPKB, PPP3R1, RGS4, PTGER1, MAPK3, GPR65, GNAI2, PTGER3, NEDD4L,
AVPR1A, MYL7, GPR87, KCNJ3, CNOT6L, ATG4A, EDNRA, GPR78, MTNR1B, SLC25A36, SYPL1, GRM1, GIT2, RAPGEF3, SLC9A3, NCK2, ALKAL1, PRLHR, OPTN, RHBDL3, GPR62, ADORA2B, HTR1E, ATF2, GUCA1C,
PDE8A, CABP4, PDE4B, GPR25, LPAR2, GNG10, SAG, GPR135, HTR4, AGT, GNG2, KCTD12, ADD1, SHH, DRC8, PPP1CC, AP2A1, GPR37, DCAF8L2, EMILIN1, GPR33, CCR3, GPR31, GUCA1B, SCGN,
RNASEL, TAAR9, MDFI, ASNSD1, GPR61, RGS9, ARRB1, MAOA, GPS1, SRGAP3, P2RY6, GRPR, MTHFR, OPRM1, GPR39, ARRB2, HTR2C, CDC42, CXCR3, ZDHHC14, SLC4A4, PDE6B, DEAF1, RPS6, CNR1,
SCYL1, CMKLR2, GNB1, OXTR, KLHL24, GNG3, RRH, HTR7, RBM26, NPY4R, HCAR1, PTGER2, HSD17B7, RGS2, PPFIA1, HRH4, DRD2, CYP4A11, RAMP2, MXRA8, CLTC, PPP1R9B, EFHC1, TAAR1, SMAP1,
ACOT11, CBY3, FAM161A, GUCA1A, PVALB, EFCAB9, GPR21, GNB2, SLC34A3, SAMD4A, GPR26, GPR50, DET1, NPY2R, FXR2, LTB4R2, CYP20A1, PLPBP, AIF1, RGS5, PDLIM1, GNAT1, BDKRB2, ETNK1, GRK2,
VSNL1, CLCNKA, LCP2, EFCAB11, GPR19, PDE8B, GNG8, POPDC1, ARR3, NCALD, LETM1, PTGIR, OPRK1, HDAC5, IKBKG, SCNN1B, ADRA2C, ADORA3, CYP11B2, KDM1A, NPPA, KIFC3, NPFFR2, CCR9, IL4I1,
CALML4, TMEM198, RXRG, SSTR5, GPR37L1, DGKG, NPY1R, MC1R, CYFIP2, GNAT3, MC2R, TAAR8, GNG7, CCR2, AKT3, GPR3, DECR2, GPR150, FOLR3, DSCC1, DLG4, CD40LG, SLC44A1, GPR88, GPR139,
ADRA2A, CCR1, GNA11, ACVR1C, ROR1, PPP3R2, LRATD2, PPP2R1A, CCR4, WNK1, NTSR2, GHSR, ALKAL2, MC5R, SCNN1A, BLM, CHUK, GNRHR, MLEC, RTTN, TNNC1, NMUR2, HTT, PLD2, PTGDR,
SSTR4, KCNRG, XCR1, DCAF8L1, NR3C2, GNG5, PTH, ETNPPL, PPP1R9A, ZNF496, CALML5, MYL6B, CLCNKB, FFAR4, GPR85, ADORA1, DLGAP4, LRP5, KCNIP3, CCR10, NKTR, CHP1, CXCR6, VCL, LRPAP1,
EDNRB, REN, PRKACB, TNKS2, CX3CR1, RGS12, GNGT1, PRKACA, TAAR2, CALML6, KCTD16, ADRA1A, DCAF8, MSRB3, DRD4, GNB5, KISS1R, CALB2, CALML3, CCKAR, GPR84, ACKR2, MAN2B2, PPP2R2C, HTR2B,
OR5K4, PLEK, GIT1, NPSR1, CXCR2, CIB2, ZBBX, KDM1B, CNGA1, ARL3, LRP5L, KCTD8, GNAQ, TESC, BDKRB1, HGFAC, PKIA, PTGER4, ELFN2, GALR2, LTA4H, OCM2, ADD2, RXFP3, GABBR1,
AMOTL1, CABP5, ACKR4, RNF111, GPR151, LRP6, SSTR3, CMKLR1, GNG11, PDE4D, ADRA1B, KCNIP2, PLD1, AVPR2, MYL2, TCF20, MSN, GNA15, GALR1, PRELID3A, MC3R, GNB3, RGR, KCNIP1, DHH,
EFCAB6, GNA12, RGS7BP, GPR22, SUCLG2, PTGFR, CNOT1, HPCA, GPR142, LPAR3, RIPK4, GPR176, ITPKC, RHO, HCRTR1, HEATR3, PPP2R3C, HTR1B, ADRA1D, TRIM23, RCVRN, TNNC2, MOSPD2, DIMT1, APLNR,
CALN1, TAAR5, BMPR1B, NMUR1, NTSR1, OPN4, MTNR1A, VPS53, UPF1, GNA13, EFCAB3, SLC38A9, PCDH17, LTB4R, CABP2, MYL1, INPP1, DGKD, DDC, PGAM4, GPR52, CNOT6, OPN1LW, GPR6, CYP4A22,
NCS1, CXCL8, GGPS1, HPCAL4, PDE4C, OPRD1, HIF1A, CIB3, ADRB1, VEGFB, CALM2, SLC6A18, HSD11B2, ATP11C, CRLF1, DYNC1LI1, GALR3, DRD5, MCHR1, NPFFR1, CETN2, FNDC1, OR1L8, AQP2, GPR148,
HTR2A, SNX5, GRM4, SNX20, CALM3, UPF2, NPBWR1, HRH2, CDKL3, CCKBR, MLNR, NPBWR2, GPR119, ADORA2A, GNAS, TBXA2R, THOP1, MYLIP, RGS13, GPR173, GNG12, IKBKB, A1BG-AS1, AGTR2, ARHGAP8,
MCHR2, MTPN, MYL12B, MYL10, HCRTR2, ABI1, CXCR4, MZT1, ZNF597, FPR3, MYL9, RECQL, USP32, CCR6, RGS11, ELL, TBK1, SERINC5, CXCR1, GNB4, MAOB, SLC4A5, SGPP2, KCNIP4, MTCH2,
ROCK1, PDE4A, CIB1, SPATA21, DENND5A, CETN3, EFCAB13, UTS2R, P4HB, AKT1, QRICH1, SLC35F5, UNC50, SCNN1G, LSP1, RIC3, PROKR1, MAT2B, PTPRD, PPM1G, DRD3, ADCY8, OXER1, OCM, GNG13,
CABCOCO1, ADRA2B, PRKACG, ARHGEF7, ZDHHC2, PPM1E, FCGBP, SIGLEC12, GNG4, NXF2B, OPN3, GNGT2, CALB1, FSHR, NPY5R, GPR83, RXRB, PXN, TENT5A, NOP14, FOLR1, HRH3, SSTR2, OR5K3, SLC12A3,
RXRA, CETN1, CALM1, AGTR1, BAALC, TRHR, SLC26A6, EDN1, MYL5, MIDN, FPR2, GPR27, HTR5A, ARHGEF6, CCRL2, RGS7, CABP7, MC4R, CILP, FAM193A, ADRB2, ACKR3, PDC, CEBPZ, HTR1D,
LRRK1

Kinase: GRK4 (G protein-coupled receptor kinase 4)
